Organism: Homo sapiens
Source: Harmonizome dataset HMDB Metabolites of Enzymes
Set type: metabolite
Association: protein-metabolite associations by manual literature curation
Measurement: association by literature curation

Genes (34):
- APOA1 (apolipoprotein A1)
- APOA4 (apolipoprotein A4)
- APOA5 (apolipoprotein A5)
- APOB (apolipoprotein B)
- APOC3 (apolipoprotein C3)
- APOE (apolipoprotein E)
- CD36 (CD36 molecule (CD36 blood group))
- CEL (carboxyl ester lipase)
- CES1 (carboxylesterase 1)
- CETP (cholesteryl ester transfer protein)
- CPT1A (carnitine palmitoyltransferase 1A)
- CPT1B (carnitine palmitoyltransferase 1B)
- CPT2 (carnitine palmitoyltransferase 2)
- DGAT1 (diacylglycerol O-acyltransferase 1)
- DGAT2 (diacylglycerol O-acyltransferase 2)
- LIPA (lipase A, lysosomal acid type)
- LIPC (lipase C, hepatic type)
- LIPE (lipase E, hormone sensitive type)
- LIPF (lipase F, gastric type)
- LIPG (lipase G, endothelial type)
- LPL (lipoprotein lipase)
- MGLL (monoglyceride lipase)
- MOGAT1 (monoacylglycerol O-acyltransferase 1)
- MOGAT2 (monoacylglycerol O-acyltransferase 2)
- MOGAT3 (monoacylglycerol O-acyltransferase 3)
- MTTP (microsomal triglyceride transfer protein)
- P4HB (prolyl 4-hydroxylase subunit beta)
- PLB1 (phospholipase B1)
- PNLIP (pancreatic lipase)
- PNLIPRP1 (pancreatic lipase related protein 1)
- PNLIPRP2 (pancreatic lipase related protein 2 (gene/pseudogene))
- PNPLA3 (patatin like domain 3, 1-acylglycerol-3-phosphate O-acyltransferase)
- PNPLA4 (patatin like domain 4, phospholipase and triacylglycerol lipase)
- SLC27A1 (solute carrier family 27 member 1)

Set: TG(18:1(11Z)/20:4(5Z,8Z,11Z,14Z)/18:3(9Z,12Z,15Z))
Link: http://www.hmdb.ca/metabolites/HMDB49485
